Transcription factor: OLIG1 (oligodendrocyte transcription factor 1)
Species: Homo sapiens
Database: ChEA3 tissue library, ovary
Content: genes co-expressed with the factor in samples of this tissue

Co-expressed genes (300):
SWAP70, FAM90A18, FAM90A19, FAM90A8, FAM90A3, FAM90A14, FAM90A5, FAM90A16, FAM90A9, FAM90A4P, RP5-1121H13.1, FAM90A13, RP11-927P21.7, RREB1, C6orf47, KRT8P23, MED18, SLC5A5, ARL2BPP1, MYL10, USP17L18, MS4A10, HNRNPRP1, ZNF347, KIAA1755,
PSTPIP1, EXOGP1, OR10R3P, MTND4LP10, RYR1, RP11-648O15.1, RP11-404P21.8, LL0XNC01-131B10.2, PCDHB10, TBC1D8, RP11-1109M24.15, RP5-964H19.2, RP11-565H13.3, DUSP8P1, RP11-140K17.2, GARIN5B, RP11-419M24.5, RP11-560A7.1, CH507-254M2.4, P2RX3, AC018442.1, OR51F5P, P2RX6, RP11-97N10.1, FIG4,
KRTAP10-13P, OR51H2P, RP11-510M2.4, IRX1, MED28P8, AMELX, RP6-218J18.2, RP11-747H12.1, CICP11, MTND1P11, NPIPB4, RP5-901A4.5, TSNARE1, RP11-397E7.4, IFNL4, ABCA17P, BEND3P2, SLC25A5P5, Z95704.3, ADCY10P1, CLRN2, TEDDM1, LGALS7, SUMO2P17, RP11-420H19.1,
ASS1P1, BTN1A1, RP11-296P7.4, CTD-2258A20.3, CFAP46, OR7E8P, PTCRA, OSCAR, LRIG2, DUSP8P2, PDE10A, WFIKKN1, USP16, EEF1DP5, ZNF724, ATRIP, AC006509.4, OR8H1, ZBTB14, RP11-807H22.5, MTND3P2, CICP20, OR2A12, MTCO1P51, RP11-549A6.1,
BRWD1P3, OR51I1, SLC1A7, R3HCC1, KSR2, GALNTL6, RP11-355I22.8, THBD, SOX10, CDH22, HARS1, YBX1P7, FAM90A10, RP11-677O4.4, RAB44, ANAPC7, MGC2752, CRYAA, CTD-2014B16.2, ATG2A, MARK2P6, RP11-388M20.7, MFSD6L, RP11-483G21.3, SH2D7,
FAM27E3, USP17L24, USP17L25, USP17L26, DHX9P1, RP11-46A10.6, HDAC6, AGAP13P, CNGA4, SPATA46, RP11-333A23.2, CALR4P, AC092570.4, SLFN12L, RFPL3S, PPP1R21, RP11-506B6.7, OGG1, DRG1, EPHA1, RAP2C, ZNF554, MUC6, RP5-827C21.1, OR7E94P,
GNB5, SLC22A8, RNF5P1, CLCN3, SLC49A3, FCN1, VWA5B1, ZBTB35, AMER3, PLEKHG7, RP3-497J21.1, SMIM8, AC004893.10, RABL2A, CCDC154, AC003002.6, PDE4DIPP4, MTND2P12, MYO5BP3, ZSCAN5A, RP11-2H8.4, RP11-328C8.2, SPHK1, PRR19, DUOX1,
CNGA1, NANOGP1, DOK2, KRT26, SPATA31A7, GS1-44D20.1, RP11-390M11.1, GLRA3, RP11-241I20.1, PAIP1P1, DPH3P2, SYT6, RPS27AP2, SAXO4, SGF29, RP1-4G17.5, OR52X1P, CTB-88F18.2, TUBGCP5, MTND6P3, CTD-2012J19.1, AC110926.4, ZNF807P, NANOGNBP3, WFDC10B,
DOCK11P1, RALGAPA2, CTD-3035D6.1, RPS8P3, RPL13P4, RP11-794P6.2, RP11-492I2.1, RPS20P24, CMKLR1, MTMR14, CHEK1, EEF1A1P34, KLB, CTB-95D12.1, KRTAP5-9, AC002984.2, OR52I1, RNF122, NPIPA8, BX842568.1, GAB3, MYCT1, HSPE1P10, RP11-416N13.1, SMIM19,
CENPUP2, RP11-434D12.1, SRCIN1, RP11-293A21.2, BCAM, PKNOX2, PECR, LYL1, KIF21B, FEM1AP4, KRT18P31, SNX25P1, FAM90A22, RPL7P41, FANCE, CTD-2540L5.9, HLA-DQB2, KAT2A, SPDYA, EEF1A1P22, ZNF775, MAP3K6, PABPC1L2B, RP4-575N6.2, RP11-668G10.2,
WDR81, SNX18P3, ZNF718, STMN4, FKBP14, SETP4, HLA-V, HRNR, NMNAT1P5, SLC35G4, NOL12, RP11-995C19.2, FTH1P20, OPRK1, PYROXD2, KCNQ5, SLC35G3, RP11-211N8.3, HMGB3P27, ADAM21P1, GGTLC1, ZNF630, SUZ12P1, RP11-420H19.2, MECOM,
IGKV1D-17, ACBD4, FAM227A, FNIP2, RP11-795H16.2, CIRBP, ZNF197, PTMAP6, EEF1A1P15, TRBV5-2, SYT14P1, HSP90AB7P, ZNF674, AC008746.5, ATXN1, C22orf46P, MYH3, RP11-457K10.2, FTH1P23, RPL22P11, FBXO15, CTD-2521M24.4, SEPTIN4, PCDHGB6, RP11-274J7.3
